Organism: Homo sapiens
Source: miEAA, NPInter mature

microRNAs (9):
hsa-miR-25-3p, hsa-miR-32-3p, hsa-miR-363-3p, hsa-miR-367-3p, hsa-miR-410-3p, hsa-miR-495-3p, hsa-miR-5688, hsa-miR-92a-1-5p, hsa-miR-92b-3p

microRNA set: RNF150
